resistance to chemicals: decreased (ECC220)
Candida albicans SC5314, Candida Genome Database phenotype annotations

Parent terms: is a resistance to chemicals: decreased

Genes whose perturbation gives this phenotype (1):
- BUB1 (protein kinase): null, heterozygous diploid, competitive growth PMID:17604452
